Gene list: neck muscle weakness
Species: Homo sapiens
Database: Harmonizome dataset HPO Gene-Disease Associations
Description: Decreased strength of the neck musculature. (Human Phenotype Ontology, HP_0000467)
Link: http://compbio.charite.de/hpoweb/showterm?id=HP:0000467
Set type: phenotype
Association: gene-phenotype associations by mapping disease genes to disease phenotypes
Measurement: association by data aggregation

Genes (24):
KBTBD13, ACTA1, TPM3, DES, CAV3, CRYAB, TMEM43, TRIM32, TPM2, SYNE1, CNBP, SLC52A3, CFL2, TTN, TGM6, LMNA, SLC52A2, MYOT, MYH7, NEB, PNPLA2, MTM1, PABPN1, GFPT1
